GO term: cholesterol storage
Species: Mus musculus
Database: Gene Ontology annotations
Description: The accumulation and maintenance in cells or tissues of cholesterol, cholest-5-en-3 beta-ol, the principal sterol of vertebrates and the precursor of many steroids, including bile acids and steroid hormones.
Identifier: GO:0010878
Parent terms: is a lipid storage
Child terms with annotated genes: cholesterol transport involved in cholesterol storage (1)
Aspect: biological process
Evidence codes: IEA electronic annotation; IGI genetic interaction; IMP mutant phenotype; ISO sequence orthology

Genes annotated directly (5):
- Lipa (lipase A, lysosomal acid type): acts upstream of or within, IMP PMID:24370824; IMP PMID:25147230; IGI with Soat2 PMID:25450374
- Soat1 (sterol O-acyltransferase 1): involved in, IEA; ISO
- Soat2 (sterol O-acyltransferase 2): acts upstream of or within, IGI with Lipa PMID:25450374
- Npc2 (NPC intracellular cholesterol transporter 2): acts upstream of or within, IMP PMID:21289032
- Npc1 (NPC intracellular cholesterol transporter 1): acts upstream of or within, IMP PMID:21697390

Further genes annotated to more specific terms (1):
Stard4
